# MBD4_HepG2_hg19_1 (part 2 of 2)

Organism: Homo sapiens
Source: Harmonizome dataset ENCODE Transcription Factor Binding Site Profiles
Set type: transcription factor binding site profile
Association: gene-transcription factor binding site profile associations by binding of transcription factor near transcription start site of gene in cell line
Measurement: transcription factor DNA-binding by ChIP-seq

Genes, continued:
MRPS17, MRPS18C, MRPS21, MRPS22, MRPS23, MRPS25, MRPS26, MRPS28, MRPS30, MRPS31, MRPS33, MRPS34, MRPS35, MRPS7, MRS2, MSH2, MSH3, MSH4, MSH6, MSL2, MSMO1, MSRB1, MST1, MST1P2, MSTO1,
MT2A, MTAP, MTBP, MTCH2, MTERF1, MTERF3, MTERF4, MTF2, MTFP1, MTFR2, MTG1, MTG2, MTHFD1, MTHFD1L, MTHFD2L, MTIF2, MTMR2, MTMR4, MTR, MTRF1L, MTTP, MTUS1, MTVR2, MTX2, MTX3,
MUS81, MVD, MVK, MXD1, MYADM, MYC, MYD88, MYDGF, MYH7B, MYL12A, MYL5, MYL6, MYL6B, MYLK-AS1, MYNN, MYO19, MYO9B, MYRF-AS1, MZT2A, N4BP1, N4BP2, N4BP2L2, NAA15, NAA20, NAA38,
NAA50, NAA80, NAB2, NABP1, NACA, NACC1, NADK2, NAE1, NAGK, NAGLU, NAGPA, NANOS1, NANP, NAPA, NAPEPLD, NARF, NARS2, NAT10, NAT8, NAT9, NBAS, NBEAL1, NBPF1, NBR1, NBR2,
NCAPD2, NCAPG, NCAPH, NCBP1, NCBP2, NCBP3, NCDN, NCEH1, NCK1, NCOA3, NCOA4, NCOA5, NCOA7, NCOR1, NCR3LG1, NCSTN, NDC1, NDE1, NDRG1, NDUFA10, NDUFA11, NDUFA12, NDUFA13, NDUFA2, NDUFA5,
NDUFA7, NDUFAB1, NDUFAF1, NDUFAF3, NDUFAF4, NDUFAF5, NDUFAF7, NDUFB10, NDUFB2, NDUFB3, NDUFB5, NDUFB6, NDUFB7, NDUFC1, NDUFC2, NDUFC2-KCTD14, NDUFS1, NDUFS3, NDUFS4, NDUFS6, NDUFS7, NEAT1, NECAP1, NECAP2, NECTIN2,
NEDD8, NEDD8-MDP1, NEK2, NEK3, NEK6, NEK7, NEK8, NELFB, NEMF, NEMP2, NEU1, NEU4, NEURL2, NFAT5, NFATC2IP, NFATC3, NFATC4, NFE2L1, NFE2L2, NFIA, NFIL3, NFKB1, NFKBIA, NFKBIL1, NFS1,
NFU1, NFX1, NFYA, NFYC, NGDN, NGEF, NGLY1, NGRN, NHEJ1, NHERF1, NHLRC1, NHLRC2, NHLRC3, NHSL1, NID1, NIF3L1, NIFK, NINL, NIP7, NIPSNAP1, NIT2, NKAP, NKAPP1, NKD1, NKIRAS1,
NKIRAS2, NKRF, NLRC4, NLRX1, NMD3, NME1, NME1-NME2, NME3, NME4, NMRAL1, NMT1, NOA1, NOB1, NOC3L, NOCT, NOL10, NOL11, NOL3, NOL4L, NOL7, NOL8, NOLC1, NOP10, NOP14-AS1, NOP16,
NOP53, NOP56, NOP58, NOP9, NOSIP, NPAS2, NPAS4, NPAT, NPB, NPC1, NPC1L1, NPDC1, NPLOC4, NPM1, NPM3, NPRL2, NQO1, NR0B2, NR1D1, NR1D2, NR1H2, NR1H3, NR1H4, NR1I3, NR2C1,
NR2F1, NR2F2, NR2F6, NRAS, NRBP1, NRDC, NRDE2, NRN1L, NRSN2, NSFL1C, NSL1, NSMCE1, NSMCE2, NSUN3, NSUN4, NSUN5, NSUN6, NT5C, NT5C3A, NT5DC1, NT5DC2, NT5E, NUBP1, NUBPL, NUCKS1,
NUCLEOLIN, NUDCD1, NUDCD2, NUDCD3, NUDT13, NUDT15, NUDT3, NUDT4, NUDT4B, NUDT7, NUDT8, NUDT9, NUF2, NUFIP1, NUFIP2, NUP107, NUP153, NUP155, NUP205, NUP35, NUP42, NUP43, NUP54, NUP62, NUP85,
NUP93, NUP98, NUS1, NUTF2, NVL, NXF1, NXT1, OARD1, OBI1, OBSL1, OCEL1, ODAD3, ODAD4, ODC1, ODR4, OGA, OGDH, OGFR, OGG1, OGT, OLA1, OLMALINC, OPA1, OPA3, ORAI3,
ORC1, ORC2, ORC4, ORMDL1, ORMDL3, OSBPL6, OSBPL8, OSER1, OSGEP, OSGEPL1, OSGIN1, OTUD7B, OTX1, OXA1L, OXLD1, OXSM, OXSR1, P3H4, P4HA1, P4HB, PA2G4, PA2G4P4, PAAF1, PABIR1, PABPC1,
PABPC1L, PABPN1, PACSIN2, PACSIN3, PAFAH1B2, PAFAH2, PAGR1, PAH, PAICS, PAIP2, PAK1IP1, PALB2, PAN2, PANK1, PANK2, PANK3, PAOX, PARD6A, PARL, PARN, PARP2, PARP3, PART1, PATL1, PAWR,
PAXBP1, PBLD, PBRM1, PBX2, PCBD2, PCBP1, PCBP1-AS1, PCBP2, PCCB, PCED1A, PCF11, PCGF1, PCGF2, PCGF5, PCID2, PCIF1, PCK2, PCM1, PCMTD1, PCNA, PCNA-AS1, PCNP, PCNX3, PCNX4, PCSK9,
PCTP, PCYT1A, PCYT2, PDAP1, PDCD10, PDCD11, PDCD2, PDCD6, PDCD6IP, PDCD7, PDCL3, PDE12, PDE4A, PDE4D, PDE6D, PDE8A, PDF, PDHB, PDIA4, PDIA5, PDK1, PDK2, PDRG1, PDS5A, PDSS2,
PDXP, PEAK1, PEBP1, PECR, PEDS1, PEDS1-UBE2V1, PEG10, PELO, PEMT, PER2, PET117, PEX1, PEX12, PEX13, PEX14, PEX2, PEX3, PEX39, PEX6, PFAS, PFDN4, PFDN5, PFKFB4, PFKM, PFN1,
PFN2, PGAM5, PGAP1, PGAP2, PGAP3, PGBD2, PGLS, PGS1, PHAF1, PHAX, PHB1, PHB2, PHETA1, PHF1, PHF10, PHF12, PHF14, PHF20, PHF23, PHF8, PHIP, PHLDA1, PHLPP1, PHOSPHO2, PHOSPHO2-KLHL23,
PHTF1, PHTF2, PHYHIPL, PIGF, PIGL, PIGM, PIGO, PIGU, PIGV, PIGW, PIK3CA, PIK3R2, PIKFYVE, PIM1, PIM3, PIP4K2B, PIP4P1, PIP5K1A, PIPOX, PITHD1, PITPNM1, PITX2, PIWIL2, PJA2, PJVK,
PKD2L2, PKDCC, PKIB, PKIG, PKLR, PKN2, PKNOX1, PKP4, PLA2G2E, PLAG1, PLAGL2, PLCXD1, PLD1, PLEC, PLEKHA3, PLEKHA7, PLEKHA8, PLEKHA8P1, PLEKHB2, PLEKHF2, PLEKHG2, PLEKHH3, PLEKHJ1, PLEKHM3, PLGLA,
PLK3, PLK4, PLLP, PLOD2, PLOD3, PLPP3, PLPP6, PLS1, PLXDC1, PLXNB1, PMF1, PMF1-BGLAP, PMM2, PMPCB, PMS1, PMS2, PMS2P4, PMVK, PNISR, PNKD, PNN, PNO1, PNPO, PNPT1, PNRC1,
POC1A, POC1B, POC1B-GALNT4, POC5, POFUT1, POFUT3, POLDIP3, POLE3, POLE4, POLG, POLG2, POLH, POLI, POLQ, POLR1A, POLR1B, POLR1C, POLR1F, POLR1G, POLR1H, POLR2A, POLR2B, POLR2C, POLR2D, POLR2H,
POLR2I, POLR2K, POLR2L, POLR2M, POLR3A, POLR3B, POLR3D, POLR3E, POLR3G, POLR3H, POP1, POP5, POR, POT1, PPARD, PPARGC1A, PPAT, PPFIBP1, PPIA, PPIB, PPIG, PPIL3, PPIL4, PPM1B, PPM1D,
PPM1G, PPM1H, PPOX, PPP1CB, PPP1CC, PPP1R12C, PPP1R13L, PPP1R21, PPP1R27, PPP1R35, PPP1R37, PPP1R3C, PPP1R3D, PPP1R3E, PPP1R8, PPP2CB, PPP2R3B, PPP2R3C, PPP2R5A, PPP3CA, PPP3CA-DT, PPP3R1, PPP4C, PPP4R3B, PPP6C,
PPP6R1, PPP6R3, PPRC1, PRADC1, PRCC, PRCP, PRDM10, PRDM10-DT, PRDX1, PRDX3, PRDX5, PRECSIT, PRELID2, PREPL, PRH1-PRR4, PRICKLE4, PRIM2, PRKAA1, PRKAG1, PRKAR1A, PRKCD, PRKCSH, PRKDC, PRKRA, PRKRIP1,
PRM1, PRMT1, PRMT3, PRMT5, PRMT7, PROC, PROCA1, PRODH2, PRORP, PRORSD1P, PROSER1, PROX1, PRP4K, PRPF18, PRPF31, PRPF38A, PRPF39, PRPF4, PRPF40A, PRPF40B, PRPF6, PRPSAP1, PRR11, PRR13, PRR14,
PRR35, PRRC2C, PRRG2, PRRT2, PRUNE1, PRXL2A, PSCA, PSD, PSIP1, PSMA2, PSMA3, PSMA3-AS1, PSMA5, PSMA6, PSMB1, PSMB10, PSMB2, PSMB3, PSMB4, PSMB5, PSMB6, PSMB7, PSMC2, PSMC3, PSMC3IP,
PSMC4, PSMC5, PSMC6, PSMD1, PSMD12, PSMD13, PSMD14, PSMD3, PSMD4, PSMD7, PSMD9, PSME1, PSME2, PSME3, PSME4, PSMG1, PSMG3, PSRC1, PTBP1, PTCD1, PTCD3, PTDSS1, PTEN, PTGR2, PTGR3,
PTK6, PTMA, PTMS, PTP4A1, PTP4A2, PTPA, PTPMT1, PTPN1, PTPN23, PTPN4, PTPRH, PTPRK, PTPRS, PTRH2, PTRHD1, PUM1, PUM3, PUS1, PUS10, PWP1, PWWP2A, PXDC1, PXT1, PYGL, PYM1,
PYROXD1, QARS, QDPR, QKI, QPRT, QRICH1, QTGAL, QTRT1, QTRT2, R3HDM1, RAB10, RAB11A, RAB11B, RAB14, RAB17, RAB18, RAB2B, RAB30, RAB33B, RAB34, RAB3GAP1, RAB42, RAB5A, RAB5B, RAB5IF,
RAB7A, RABEPK, RABGEF1, RABGGTA, RABGGTB, RABIF, RABL6, RACGAP1, RACK1, RAD17, RAD18, RAD23A, RAD23B, RAD50, RAD51AP2, RAD51C, RAD52, RAD54L, RAD9B, RAF1, RALGAPA1, RALGAPA2, RALGAPB, RALY, RAMAC,
RAMP1, RANBP1, RANBP2, RANBP3, RANBP6, RANBP9, RANGAP1, RAP1GAP, RAP2A, RAP2B, RAPGEF1, RAPGEF5, RAPGEF6, RARS1, RASA4CP, RB1CC1, RBAK, RBAK-RBAKDN, RBBP4, RBBP5, RBBP6, RBCK1, RBKS, RBL1, RBL2,
RBM12, RBM12B, RBM12B-AS1, RBM14, RBM14-RBM4, RBM15, RBM17, RBM22, RBM26, RBM26-AS1, RBM28, RBM3, RBM33, RBM34, RBM39, RBM4, RBM45, RBM48, RBM4B, RBM5, RBM7, RBM8A, RBMS1, RBP4, RBPJ,
RC3H2, RCBTB1, RCC1, RCE1, RCHY1, RCOR3, RDH10, RDH11, RDH14, RECQL, RECQL5, REPS1, RETREG2, RETREG3, RETSAT, REV1, REV3L, REX1BD, REXO1, REXO4, RFC1, RFC4, RFESD, RFK, RFWD3,
RFX3, RFXANK, RGL2, RGS2, RGS5, RHBG, RHOA, RHOB, RHOF, RIC8B, RIDA, RIF1, RIGI, RILP, RIMOC1, RIN1, RIN2, RINT1, RIOK1, RIOK2, RIOX2, RIPK4, RMI1, RMND1, RMP64,
RMRP, RNASE4, RNASE7, RNASEH1, RNASET2, RNF103, RNF114, RNF123, RNF126, RNF130, RNF144B, RNF146, RNF149, RNF181, RNF19A, RNF213, RNF31, RNF43, RNF44, RNF5P1, RNF6, RNGTT, RNPC3, RNPS1, RNU11,
RNU12, RNU4ATAC, RNU6ATAC, RO60, ROCK2, ROMO1, RPE, RPF2, RPGRIP1L, RPH3AL, RPIA, RPL10, RPL10A, RPL11, RPL12, RPL13, RPL13A, RPL13AP5, RPL14, RPL15, RPL17, RPL17-C18orf32, RPL18, RPL18A, RPL19,
RPL21, RPL21P28, RPL22L1, RPL23, RPL23A, RPL24, RPL26, RPL27, RPL28, RPL29, RPL3, RPL30, RPL31, RPL32, RPL32P3, RPL34, RPL35, RPL35A, RPL36, RPL36A, RPL36A-HNRNPH2, RPL36AL, RPL37, RPL37A, RPL38,
RPL4, RPL41, RPL5, RPL6, RPL7, RPL7A, RPL7L1, RPL9, RPLP0, RPLP1, RPLP2, RPN2, RPP38, RPP38-DT, RPP40, RPPH1, RPRD1B, RPRD2, RPS10, RPS10-NUDT3, RPS11, RPS12, RPS13, RPS14, RPS15,
RPS15A, RPS16, RPS19, RPS2, RPS20, RPS23, RPS24, RPS26, RPS27, RPS27A, RPS27L, RPS28, RPS29, RPS3, RPS3A, RPS6, RPS6KA3, RPS6KB1, RPS6KC1, RPS7, RPS8, RPS9, RPSA, RPTOR, RPUSD4,
RRAGA, RRAS, RRBP1, RREB1, RRM1, RRM2, RRN3P3, RRP15, RRP9, RRS1, RSAD1, RSF1, RSL1D1, RSL24D1, RSPH3, RSPH6A, RSRC2, RSRP1, RSU1, RTBDN, RTEL1, RTEL1-TNFRSF6B, RTKN, RTL10, RTN4,
RTTN, RUSC1-AS1, RUSF1, RUVBL1, RWDD1, RWDD2B, RXFP4, S100P, S100PBP, SAA4, SACK1D, SACM1L, SAMD10, SAMHD1, SAMTOR, SAP130, SAP30BP, SAR1B, SARAF, SARM1, SART1, SASH1, SASS6, SAT1, SAV1,
SAXO2, SAYSD1, SBDS, SCAF1, SCAF11, SCAF8, SCAMP3, SCAND1, SCAND3, SCARNA16, SCARNA2, SCARNA27, SCD, SCFD1, SCFD2, SCMH1, SCN9A, SCNM1, SCO2, SCRIB, SCRN2, SCRN3, SCYL3, SDAD1, SDC1,
SDC2, SDCCAG8, SDE2, SDF4, SDHAF3, SDHAP3, SDHD, SDR39U1, SEC11A, SEC13, SEC14L1, SEC14L4, SEC14L5, SEC22B, SEC23A, SEC23B, SEC23IP, SEC24A, SEC24C, SEC31A, SEC61B, SEC62, SECISBP2, SECISBP2L, SEH1L,
SELENOF, SELENOH, SELENOI, SELENOK, SELENOP, SELENOT, SELENOW, SEM1, SEMA4F, SEMA4G, SENP1, SENP3, SENP3-EIF4A1, SENP6, SENP7, SEPHS2, SEPSECS, SEPTIN10, SEPTIN2, SERAC1, SERBP1, SERINC1, SERINC3, SERP1, SERPINA10,
SERPINA11, SERPINA5, SERPINA6, SERPINB1, SERPIND1, SERPINE1, SERPINF1, SERPINF2, SERPINH1, SERPINI1, SESN1, SETD1A, SETD1B, SETD3, SETD6, SETD9, SETDB1, SF3A2, SF3A3, SF3B1, SF3B2, SF3B3, SF3B4, SF3B5, SF3B6,
SFT2D1, SFT2D2, SFT2D3, SFXN5, SGCE, SGF29, SGK2, SGMS1, SGO2, SGTA, SH2B1, SH3BP5L, SH3GL1, SH3GLB1, SH3PXD2A, SH3YL1, SHC1, SHF, SHLD1, SHLD2, SHOC2, SHPRH, SHROOM1, SIAH2, SIK2,
SIK3, SIKE1, SIL1, SINHCAF, SIPA1, SIRAL1, SIRT1, SIRT3, SIRT4, SIRT5, SIRT6, SIVA1, SIX4, SIX5, SKA2, SKAP2, SKIC3, SKIDA1, SKP1, SLAIN2, SLBP, SLC11A2, SLC12A9, SLC13A5, SLC16A1,
SLC16A13, SLC16A3, SLC16A5, SLC16A6, SLC17A1, SLC17A2, SLC17A9, SLC19A2, SLC20A1, SLC20A2, SLC22A3, SLC22A4, SLC22A5, SLC22A9, SLC25A10, SLC25A13, SLC25A16, SLC25A20, SLC25A21, SLC25A32, SLC25A33, SLC25A36, SLC25A4, SLC25A40, SLC25A45,
SLC25A51, SLC25A6, SLC26A1, SLC27A4, SLC28A1, SLC2A10, SLC2A2, SLC2A4RG, SLC30A1, SLC30A10, SLC30A4, SLC30A5, SLC30A6, SLC33A1, SLC33A2, SLC34A3, SLC35A3, SLC35A5, SLC35B1, SLC35B2, SLC35B3, SLC35D1, SLC35D2, SLC35E1, SLC35E3,
SLC35F5, SLC35H1, SLC37A4, SLC38A1, SLC38A12, SLC38A7, SLC39A1, SLC39A10, SLC39A13, SLC39A14, SLC39A3, SLC39A4, SLC39A6, SLC39A9, SLC3A2, SLC40A1, SLC43A2, SLC44A1, SLC45A4, SLC49A4, SLC4A1AP, SLC50A1, SLC51A, SLC51B, SLC5A6,
SLC60A2, SLC67A2, SLC7A11, SLC7A2, SLC7A5P2, SLC7A6, SLC7A6OS, SLC9A1, SLC9B1, SLC9B2, SLF2, SLMAP, SLTM, SLU7, SLX4IP, SLX9, SMAD2, SMAD3, SMAP2, SMARCA1, SMARCAD1, SMARCAL1, SMARCC1, SMARCC2, SMARCD2,
SMC2, SMC3, SMC4, SMC5, SMG1, SMG5, SMG7, SMG7-AS1, SMG8, SMIM13, SMIM14, SMIM26, SMPDL3A, SMU1, SMYD2, SMYD5, SNAI1, SNAP47, SNAPC3, SNAPC4, SNAPC5, SND1, SNHG1, SNHG11, SNHG12,
SNHG20, SNHG29, SNHG3, SNHG32, SNHG4, SNHG5, SNHG6, SNHG7, SNHG8, SNHG9, SNORA10, SNORA13, SNORA14B, SNORA15, SNORA16A, SNORA17A, SNORA17B, SNORA18, SNORA20, SNORA21, SNORA24, SNORA25, SNORA26, SNORA31, SNORA33,
SNORA4, SNORA40, SNORA41, SNORA44, SNORA50C, SNORA52, SNORA57, SNORA6, SNORA61, SNORA63, SNORA64, SNORA67, SNORA70, SNORA71D, SNORA71E, SNORA78, SNORA7A, SNORA84, SNORC, SNORD101, SNORD104, SNORD110, SNORD12, SNORD12B, SNORD12C,
SNORD139, SNORD15A, SNORD17, SNORD18A, SNORD1C, SNORD2, SNORD22, SNORD24, SNORD25, SNORD26, SNORD27, SNORD28, SNORD29, SNORD30, SNORD31, SNORD34, SNORD35A, SNORD35B, SNORD36A, SNORD36B, SNORD36C, SNORD42B, SNORD43, SNORD44, SNORD45A,
SNORD45C, SNORD46, SNORD47, SNORD48, SNORD49A, SNORD49B, SNORD4B, SNORD5, SNORD50A, SNORD50B, SNORD51, SNORD54, SNORD55, SNORD58A, SNORD58B, SNORD58C, SNORD59A, SNORD60, SNORD65, SNORD68, SNORD73A, SNORD74, SNORD75, SNORD76, SNORD77,
SNORD80, SNORD81, SNORD83A, SNORD95, SNORD99, SNRNP200, SNRNP27, SNRNP35, SNRNP48, SNRNP70, SNRPA, SNRPB, SNRPB2, SNRPC, SNRPD1, SNRPD3, SNRPE, SNRPF, SNRPG, SNTB1, SNX1, SNX14, SNX15, SNX16, SNX17,
SNX21, SNX30, SNX5, SOAT1, SOAT2, SOCS1, SOCS3, SOCS5, SOCS7, SOD2, SORBS3, SOS1, SOST, SOWAHC, SOX12, SP100, SP110, SP140L, SP2, SP3, SP4, SP5, SPAG16, SPAG4, SPAG7,
SPAG9, SPAST, SPATA17, SPATA2, SPATA2L, SPATS2L, SPCS1, SPCS3, SPEF1, SPEF2, SPEN, SPEN-AS1, SPG11, SPG7, SPHK1, SPHK2, SPIRE2, SPOP, SPOPL, SPOUT1, SPRED2, SPRTN, SPRY1, SPRY4, SPRYD4,
SPSB2, SPTBN1, SPTSSA, SRARP, SRC, SRCAP, SRCIN1, SREBF2, SREK1, SREK1IP1, SRF, SRFBP1, SRI, SRP19, SRP54, SRP72, SRPK1, SRPRB, SRRM1, SRRM2, SRRT, SRSF1, SRSF10, SRSF2, SRSF3,
SRSF5, SRSF6, SRSF7, SRSF9, SSB, SSBP1, SSBP3, SSNA1, SSR1, SSR3, SSRP1, SSUH2, ST20, ST20-AS1, ST20-MTHFS, ST3GAL2, ST6GAL1, ST7, ST7-AS1, ST7-OT4, ST7L, STAG1, STAG3L4, STAM, STAM2,
STARD10, STARD3, STARD4, STARD9, STAT1, STAT2, STAT3, STAT5B, STAT6, STC2, STEAP2, STIP1, STK11IP, STK16, STK25, STK35, STK38L, STK39, STK4, STK40, STKLD1, STMP1, STN1, STOML2, STRA13,
STRADA, STRADB, STRN, STRN3, STT3B, STX10, STX16, STX16-NPEPL1, STX18, STX3, STX4, STXBP4, STYX, STYXL1, SUB1, SUCLG1, SUDS3, SUFU, SUGCT, SUGP1, SUGP2, SUGT1, SULT1C4, SULT2A1, SUMF1,
SUMF2, SUMO1, SUN5, SUOX, SUPT16H, SUPT3H, SUPT4H1, SUPT7L, SUPV3L1, SURF4, SURF6, SWSAP1, SYMPK, SYNCRIP, SYNGAP1, SYNJ2, SYNRG, SYPL1, SYS1, SYS1-DBNDD2, SYVN1, SZRD1, TAB2, TACO1, TADA1,
TADA2A, TAF10, TAF11, TAF13, TAF15, TAF1B, TAF1C, TAF1D, TAF2, TAF4, TAF5, TAF6L, TAF7, TAF8, TAF9, TAF9B, TANGO6, TAOK2, TAOK3, TAPBPL, TARBP2, TARS1, TARS2, TASOR2, TATDN2,
TATDN3, TBC1D12, TBC1D15, TBC1D17, TBC1D19, TBC1D23, TBC1D5, TBC1D9, TBCB, TBCC, TBCD, TBCE, TBCK, TBL1X, TBL3, TBP, TBPL1, TBX3, TBX6, TCAF1, TCAIM, TCEANC2, TCERG1, TCF12, TCF25,
TCF7L2, TCFL5, TCHP, TCIM, TCP1, TCP11L1, TCTA, TDG, TDP2, TDRD7, TECR, TEDC1, TEFM, TELO2, TEN1, TEN1-CDK3, TENT2, TENT4A, TENT5A, TERF2IP, TESK1, TEX14, TF, TFAM, TFAP4,
TFB1M, TFB2M, TFCP2, TFEB, TFG, TFPI, TFPT, TFRC, TGFBR2, TGIF2, TGIF2-RAB5IF, TGOLN2, THADA, THAP1, THAP11, THAP12, THAP2, THAP4, THAP5, THAP6, THAP9, THNSL1, THOC1, THOC2, THOC5,
THOC6, THOP1, THRAP3, THRB, THSD1P1, THUMPD1, THUMPD2, THUMPD3, TIA1, TIAL1, TIGD1, TIGD2, TIGD4, TIGD6, TIMCC, TIMELESS, TIMM10, TIMM13, TIMM22, TIMM29, TIMM44, TIMM50, TIMM8B, TIMM9, TIMMDC1,
TINAG, TINF2, TIPARP, TIPARP-AS1, TJP2, TK1, TK2, TLCD1, TLE1, TLE3, TLL2, TM2D1, TM4SF1, TM4SF5, TM7SF2, TM9SF1, TM9SF2, TM9SF4, TMA16, TMA7, TMBIM1, TMBIM4, TMBIM6, TMC6, TMC7,
TMC8, TMCO1, TMCO6, TMED1, TMED2, TMED4, TMED7, TMED7-TICAM2, TMEM101, TMEM106A, TMEM106B, TMEM123, TMEM126A, TMEM127, TMEM131, TMEM135, TMEM138, TMEM139, TMEM140, TMEM141, TMEM144, TMEM14A, TMEM14B, TMEM14C, TMEM150A,
TMEM167A, TMEM167B, TMEM169, TMEM170A, TMEM177, TMEM179B, TMEM18, TMEM181, TMEM184C, TMEM186, TMEM192, TMEM198B, TMEM208, TMEM212, TMEM214, TMEM216, TMEM219, TMEM230, TMEM238, TMEM242, TMEM248, TMEM256, TMEM256-PLSCR3, TMEM259, TMEM260,
TMEM267, TMEM37, TMEM39A, TMEM41A, TMEM41B, TMEM43, TMEM59, TMEM60, TMEM69, TMEM79, TMEM87A, TMEM94, TMEM9B, TMF1, TMPO, TMSB10, TMT1B, TMUB2, TMX4, TNFAIP3, TNFRSF10B, TNFRSF10D, TNFRSF12A, TNFRSF21, TNFSF14,
TNKS2, TNPO2, TNPO3, TNRC18, TNS1, TOB1, TOB2, TOB2P1, TOGARAM1, TOLLIP, TOM1, TOMM20, TOMM20L, TOMM22, TOMM34, TOMM40, TOMM40L, TOMM5, TOMM6, TOMM7, TOMM70, TOP1, TOP2A, TOP3B, TOPORS,
TOR1A, TOR1AIP1, TOR1AIP2, TOX3, TOX4, TP53, TP53I3, TP53INP2, TP53TG1, TPD52L2, TPGS1, TPI1, TPI1P2, TPK1, TPR, TPRA1, TPRKB, TPRN, TPT1, TPX2, TRA2A, TRA2B, TRADD, TRAF3IP2-AS1, TRAF6,
TRAF7, TRAFD1, TRAK2, TRAM1, TRAM2, TRAPPC12, TRAPPC13, TRAPPC6B, TRIB1, TRIB3, TRIM15, TRIM23, TRIM24, TRIM25, TRIM37, TRIM4, TRIM41, TRIM44, TRIM46, TRIM47, TRIM52, TRIM7, TRIM71, TRIM8, TRIP10,
TRIP11, TRIP12, TRIP4, TRIQK, TRMO, TRMT1, TRMT10A, TRMT10C, TRMT11, TRMT112, TRMT13, TRMT2A, TRMT44, TRMT6, TRMT61B, TRNP1, TRPC4AP, TRUB2, TSEN15, TSEN54, TSFM, TSG101, TSGA10, TSHZ1, TSLIG1,
TSLIG2, TSLIG3A, TSLIG3B, TSN, TSNAX, TSNAX-DISC1, TSPAN31, TSPAN4, TSPO2, TSPYL4, TSSC4, TSSK6, TSTD2, TTC13, TTC19, TTC21B, TTC23L, TTC27, TTC31, TTC32, TTC33, TTC5, TTC9C, TTF2, TTI1,
TTI2, TTLL12, TTLL4, TUBA1B, TUBB2A, TUBB3, TUBB4B, TUBD1, TUBG1, TUBGCP3, TUFM, TUFT1, TUG1, TUT1, TVP23B, TWF2, TWNK, TXLNA, TXNDC11, TXNDC15, TXNDC17, TXNDC9, TXNIP, TXNL1, TXNL4B,
TYMP, TYMS, TYMSOS, TYSND1, TYW1, TYW3, TYW5, U2AF2, U2SURP, UAP1, UBA52, UBA6, UBAP1, UBAP2, UBAP2L, UBB, UBC, UBE2B, UBE2D2, UBE2D3, UBE2D4, UBE2H, UBE2L6, UBE2M, UBE2Q1,
UBE2Q2P1, UBE2R2, UBE2V2, UBE2W, UBE2Z, UBE3B, UBE3D, UBFD1, UBL5, UBOX5, UBP1, UBQLN4, UBR2, UBR3, UBR5, UBTD1, UBTF, UBXN1, UBXN4, UCHL5, UCKL1, UEVLD, UFC1, UFSP1, UFSP2,
UGDH, UGGT1, UGP2, UGT2A3, UGT2B4, UGT2B7, ULK4, UNC13D, UNC45A, UNC50, UNC5CL, UNC93A, UNK, UPP1, UQCC1, UQCC2, UQCC3, UQCC5, UQCC6, UQCR11, UQCRC2, UQCRH, UQCRQ, URGCP, URGCP-MRPS24,
UROC1, UROD, USE1, USF1, USO1, USP1, USP15, USP18, USP28, USP3, USP30, USP32, USP34, USP35, USP36, USP37, USP38, USP39, USP4, USP40, USP42, USP45, USP48, USP53, USP8,
USPL1, UTP11, UTP14A, UTP14C, UTP15, UTP18, UTP20, UTP23, UTP25, UTP3, UTP4, UVSSA, VAC14, VAMP1, VAMP4, VAMP5, VASP, VAV2, VCL, VCPIP1, VDAC1, VDAC2, VEGFA, VEZF1, VEZT,
VIL1, VIPAS39, VIRMA, VMA22, VMAC, VMO1, VMP1, VNN3P, VPS13B, VPS16, VPS25, VPS28, VPS29, VPS33A, VPS36, VPS4A, VPS4B, VPS50, VPS54, VPS72, VRK2, VRK3, VSNL1, VTA1, VTI1A,
VTI1B, VTN, VTRNA1-1, VTRNA1-2, VTRNA1-3, WASF2, WASH2P, WASHC5, WASL, WBP1, WBP11, WBP1L, WBP2, WBP4, WDCP, WDFY1, WDPCP, WDR11, WDR12, WDR24, WDR27, WDR31, WDR33, WDR35, WDR36,
WDR4, WDR41, WDR43, WDR48, WDR53, WDR55, WDR59, WDR5B, WDR6, WDR74, WDR75, WDR83OS, WDR89, WDSUB1, WEE1, WIPI1, WNK1, WNK4, WRAP53, WRNIP1, WTAP, WWOX, WWP1, WWP2, XBP1,
XPO1, XPO5, XRCC4, XRCC5, XRCC6, XRN2, XTBD1, XXYLT1, XYLB, YAP1, YARS1, YARS2, YBX1, YBX3, YDJC, YEATS4, YIPF2, YIPF3, YIPF4, YJU2, YME1L1, YPEL2, YPEL5, YTHDC1, YTHDF2,
YTHDF3, YWHAB, YWHAG, ZACN, ZBED11, ZBED8L, ZBTB11, ZBTB2, ZBTB37, ZBTB4, ZBTB40, ZBTB41, ZBTB45, ZBTB6, ZBTB7B, ZC2HC1A, ZC3H10, ZC3H12D, ZC3H13, ZC3H15, ZC3H3, ZC3H4, ZC3H6, ZC3H7A, ZC3H8,
ZCCHC10, ZCCHC3, ZCCHC4, ZCCHC8, ZCWPW1, ZDHHC12, ZDHHC17, ZDHHC4, ZDHHC5, ZDHHC6, ZFAND2B, ZFAND3, ZFAND5, ZFAND6, ZFAS1, ZFC3H1, ZFHX2, ZFP36, ZFP36L1, ZFP36L2, ZFP64, ZFP91, ZFP91-CNTF, ZFR, ZFYVE16,
ZFYVE27, ZGPAT, ZGRF1, ZHX2, ZKSCAN2, ZKSCAN3, ZKSCAN4, ZKSCAN5, ZKSCAN8, ZMAT2, ZMIZ1, ZMPSTE24, ZMYND8, ZNF101, ZNF121, ZNF133, ZNF142, ZNF143, ZNF146, ZNF148, ZNF165, ZNF184, ZNF189, ZNF2, ZNF205,
ZNF207, ZNF213, ZNF219, ZNF224, ZNF225, ZNF235, ZNF248, ZNF25, ZNF250, ZNF251, ZNF252P, ZNF252P-AS1, ZNF263, ZNF268, ZNF271P, ZNF274, ZNF292, ZNF3, ZNF300, ZNF335, ZNF337, ZNF33A, ZNF33B, ZNF34, ZNF341,
ZNF343, ZNF350, ZNF367, ZNF384, ZNF391, ZNF394, ZNF398, ZNF408, ZNF425, ZNF426, ZNF428, ZNF436, ZNF436-AS1, ZNF441, ZNF442, ZNF444, ZNF446, ZNF451, ZNF460, ZNF473, ZNF48, ZNF487, ZNF490, ZNF497, ZNF512,
ZNF512B, ZNF518A, ZNF526, ZNF551, ZNF552, ZNF556, ZNF561, ZNF564, ZNF565, ZNF576, ZNF581, ZNF585A, ZNF587, ZNF620, ZNF622, ZNF625, ZNF625-ZNF20, ZNF627, ZNF628, ZNF629, ZNF638, ZNF639, ZNF644, ZNF646, ZNF655,
ZNF668, ZNF670, ZNF670-ZNF695, ZNF687, ZNF688, ZNF689, ZNF69, ZNF7, ZNF700, ZNF710, ZNF740, ZNF747, ZNF749, ZNF750, ZNF76, ZNF764, ZNF77, ZNF771, ZNF775, ZNF780B, ZNF786, ZNF789, ZNF791, ZNF799, ZNF839,
ZNF843, ZNF846, ZNF862, ZNF878, ZNFX1, ZNHIT1, ZNHIT2, ZNHIT6, ZNRD2, ZNRF1, ZNRF2, ZRANB2, ZRANB3, ZSCAN12, ZSCAN16, ZSCAN22, ZSCAN25, ZSCAN30, ZSCAN31, ZSCAN9, ZSWIM3, ZSWIM7, ZSWIM8, ZUP1, ZWILCH,
ZZEF1
